Organism: Saccharomyces cerevisiae S288C
Source: Gene Ontology annotations
Aspect: molecular function
Evidence codes: IBA biological aspect of ancestor; IDA direct assay; IEA electronic annotation; IMP mutant phenotype

Genes annotated directly (7):
- ADY2 (Ady2p): enables, IMP PMID:12429834
- AMF1 (Amf1p): enables, IDA PMID:24707045
- ATO2: enables, IMP PMID:12429834
- ATO3: enables, IMP PMID:12429834
- MEP1: enables, IDA PMID:9234685; IMP PMID:9234685; IEA; IBA
- MEP2: enables, IDA PMID:9234685; IMP PMID:9234685; IEA; IBA
- MEP3: enables, IDA PMID:9234685; IMP PMID:9234685; IEA; IBA

GO term: ammonium channel activity
Enables the energy-independent facilitated diffusion of ammonium through a transmembrane aqueous pore or channel.
Identifier: GO:0008519
Parent terms: is a channel activity
